protein maturation
Macaca mulatta, Gene Ontology annotations

Any process leading to the attainment of the full functional capacity of a protein.

Identifier: GO:0051604
Parent terms: is a protein metabolic process; part of gene expression
Child terms with annotated genes: protein folding (179); N-terminal protein amino acid acetylation (1); peptidyl-hypusine biosynthetic process (2); protein lipoylation (3); attachment of GPI anchor to protein (5); protein processing (162); protein activation cascade (16); CAAX-box protein maturation (4); GPI anchor remodelling (1); GPI anchored protein biosynthesis (28)
Aspect: biological process
Further genes annotated only to more specific terms: 362
Evidence codes: IBA biological aspect of ancestor; IEA electronic annotation

Genes annotated directly: involved in, IEA (52):
AFG3L2 AIP BOLA2B CALR CASP10 CASP12 CASP2 CASP3 CASP4 CASP5 CASP6 CASP7 CASP8 CASP9 CDC37 CIAO1 CLN5 DHPS DUOXA2 FTMT FURIN FXN GALNT2 GDPD2 GGCX
GLRX5 HHAT HSP90AA1 IKBKB IMMP1L IMMP2L LGMN LMF2 LOC706568 LOC707684 LTO1 MBTPS1 METAP1 NAA15 NAA16 PAM PRDM16 RHBDF2 RNF123 TESC TMEM260 TSPAN14 TSPAN15 TSPAN5 UBAC1
YAE1 ZMPSTE24

Genes annotated directly: involved in, IBA; IEA (14):
CIAO2B, MMS19, LOC696079, GZMA, ISCA2, LMF1, GZMK, SEC11A, AASDHPPT, DNAJB11, NFU1, ISCA1, CBWD3, SPCS1

Genes annotated directly: involved in, IBA (28):
KLK8, KLK15, BOLA3, CTSG, LOC695594, A0A5F8A7R5, KLK10, PRPH2, NAA11, F7H9E3, ATOX1, KLK12, CFD, KLK13, KLK4, KLK9, KLK6, AZU1, LOC698506, KLK14, PRSS37, PRSS58, F6W9V1, KLK11, HM13,
CMA1, TASP1, KLK5

Genes annotated directly: involved in, IEA; IBA (7):
- SEC11C (SEC11 homolog C, signal peptidase complex subunit)
- SPCS3 (signal peptidase complex subunit 3)
- CIAO2A (cytosolic iron-sulfur assembly component 2A)
- TSPAN33 (tetraspanin 33)
- NAA10 (N-alpha-acetyltransferase 10, NatA catalytic subunit)
- SPCS2 (signal peptidase complex subunit 2)
- GZMB (granzyme B)
